Transcription factor: BHLHA15 (basic helix-loop-helix family member a15)
Species: Homo sapiens
Database: ChEA3 tissue library, ovary
Content: genes co-expressed with the factor in samples of this tissue

Co-expressed genes (300):
IGHV2-26, IGKV1OR22-1, CTB-96E2.2, CH17-60O17.5, IGKV1-6, IGLV5-37, IGHV2-5, PABPC1P5, IGKV1OR2-3, RP11-216P6.2, IGLV2-8, IGKV2-38, IGKV6-21, IGHV1-3, IGKV1-17, IGHV1-24, GFI1, IGKV1-37, RP11-197O8.1, IGHV7-34-1, IGHV1OR15-4, RP11-361C13.1, RP11-162O12.1, RP11-302M6.4, IGHV1OR15-1,
RP11-294C11.4, IGKV3D-15, IGKV1OR2-11, IGKV1OR2-9, IGHGP, IGHV1-69-2, ABC7-42391500H16.4, IGKV2D-28, IGKV1D-32, IGLV1-40, IGLV3-21, IGHV1OR15-9, DERL3, CPNE5, IGHV3-71, IGKV1-39, IGHV4-4, SPATA20P1, XXYAC-YRM2136_A.2, IGKV1-5, IGHV3-53, ITGB7, HSPB1P1, AC009299.5, IGHV4-59,
IGHV1-46, MZB1, IGKV1-9, IGLV2-28, IGHG3, IGLV1-51, IGKV1D-43, IGLV11-55, MTND3P17, IFNL2, IGHV7-81, TENT5C, UBL5P2, IFNL3P1, IGHV4-61, IGHV1-18, RP11-310A13.2, IL21R, CD79A, BATF, IGHV4-31, PIM2, SDF2L1, KRT18P6, IGKV1D-39,
ATP2A3, GRK6, LAX1, RP11-312J18.7, UTS2R, EEF1A1P1, C4orf50, GRINA, IGKV1OR2-6, EEF1A2, GPR68, IGHV4-39, CD1D, CTD-2576F9.1, RP11-444B24.2, RPSAP53, RP11-170M17.2, RGS19, AC107083.1, CTSH, IGHV4-55, PTPRCAP, RP11-495P10.4, RPL4P1, CD38,
PLOD3, PCED1B, CTD-2086L14.1, POLR2CP1, IGKV1-16, RP11-529J17.3, RPSAP43, SSX13P, KRT8P19, IPO4, IGLL5, CTD-2028E8.1, AC016708.2, CYCSP39, RP11-622O11.5, RP11-350E12.5, APOBEC3H, GALNS, KLHDC7B, AC007365.4, MEI1, BLVRB, FEN1P1, GPR25, TOR3A,
RP11-512M8.5, RPSAP61, IGHV3-33, SMARCE1P1, CSK, TXNDC11, IGHV3-23, TAS1R3, GATA3, PHB1P3, TECPR1, SIGLEC1, CEACAM21, RPL9P31, IGHG4, XXBAC-BPG246D15.9, ITGAL, KRT18P28, AC005300.5, PRKD2, RPS10-NUDT3, ADCY9, RP11-630I5.1, DPP9, NHERF1,
EIF4A1P10, HES7, RP11-64K12.1, IGKV3D-20, RPL7AP58, ROM1, OR1K1, CTD-3107M8.2, RPS24P13, RPSAP17, FAM131C, KRT18P39, CRH, MAPK9, HK3, APRT, CLPSL2, NRROS, RP11-483K5.2, CAMTA2, HNRNPA1L3, PREB, ADRM1, SPATA2L, SLC25A39,
BORCS6, MTX1LP, RAD51L3-RFFL, RP11-640B6.1, CTD-2073O6.1, TAGAP, CXCR2P1, RPSAP29, TMEM52, RP13-15M17.1, RP11-216N21.2, IGLC4, RTN4RL1, IGKV4-1, IGHV3-66, NME1-NME2, RP11-10G12.1, RPSAP14, RP4-641G12.4, RP11-324J13.1, IRX2-DT, RPSAP39, CHMP1A, ADGRG5, BORCS8-MEF2B,
RPS17P5, KLHL6, TYROBP, FBXW7, PEBP1P3, SLC17A9, IGKC, RPL36AP39, THAP11, DUSP13B, ACE, C1QC, TPSP2, DLST, SCO2, RPSAP66, RP1-273G13.1, IGHVII-30-1, ATP5F1AP2, CYP4F22, RP11-646D13.1, GRK2, RAB4B-EGLN2, AC018738.2, PPIAP14,
KRT18P47, RP11-514P8.7, STX11, IGHV3-30, KRT18P10, PTAFR, AC018755.16, CXCR3, RPS7P14, CTC-550B14.1, RPL7AP25, AC019050.1, CD27, RPL23AP96, RPL23AP48, AC092580.1, PSMD6, OGDH, LRRC10B, NOP56, ATP6AP1, RP11-302B13.1, PIK3R5, RP11-107F6.4, LIN7A,
CREB3L2, EIF4A1P4, RP11-345J13.1, RPS26P6, AC009302.2, ISG20, C1QB, RPL7AP4, RPL29P22, RPS2P35, RP11-745A24.2, RPSAP46, TRIM37, RP11-73B8.2, RP11-57C19.6, TMA16P1, RP11-204K16.1, KRT8P35, FOXI1, NPEPL1, IRX2, CORO1B, G6PD, KRT18P19, ECI1,
RP3-445O10.1, PRDX1P1, RP1-313L4.4, RPS4XP9, RNPEPL1, TYMP, RP11-52B19.1, RP11-184C23.1, RP11-20O24.4, RPSAP19, NPM1P31, IGHG2, RPS3AP25, NPM1P12, PLA2G2D, RPS2, SMARCD2, IGHV3OR15-7, KIAA0513, IL2RB, OLA1P1, OR2I1, S1PR3, FTH1P21, RPL13
